Organism: Homo sapiens
Source: Harmonizome dataset GAD Gene-Disease Associations
Set type: disease
Association: gene-disease associations curated from genetic association studies
Measurement: genetic association by data aggregation from genome-wide association and other genetic association studies

Genes (25):
ERCC2 ZNF350 MSH2 BICRA XRCC4 LIG1 XRCC1 RAD23B BRIP1 ERCC5 MUTYH PARP1 RAD52 OGG1 XRCC3 MGMT APEX1 XPC RAD51 XRCC2 NBN LIG4 PCNA POLB ERCC4

Gene list: brain neoplasms; glioma; meningeal neoplasms; meningioma; neuroma, acoustic; neuromas, acoustic
disease cluster belonging to disease group cancer (Genetic Association Database)
